Organism: Schizosaccharomyces pombe
Source: PomBase single-locus phenotype annotations

Genes whose perturbation gives this phenotype (1):
- mto1 (gamma tubulin complex linker Mto1): mto1delta (deletion, microscopy) PMID:31483748

Phenotype: increased duration of Rad52 focus presence during vegetative growth
A cell phenotype observed in the vegetative growth phase of the life cycle in which sites at which the protein Rad52 accumulates remain present for longer than normal.
Identifier: FYPO:0007191
Synonyms: increased duration of Rad22 focus presence during vegetative growth; increased persistence of Rad52 foci during vegetative growth; prolonged Rad52 focus presence during vegetative growth
Parent terms: is a abnormal cellular physical quality phenotype during vegetative growth
